microRNA set: CASK
Species: Homo sapiens
Database: miEAA, NPInter mature

microRNAs (21):
- hsa-miR-29b-1-5p
- hsa-miR-2053
- hsa-miR-92a-1-5p
- hsa-miR-655-3p
- hsa-miR-4275
- hsa-miR-144-3p
- hsa-miR-363-3p
- hsa-miR-105-3p
- hsa-miR-16-1-3p
- hsa-miR-548c-3p
- hsa-miR-29b-2-5p
- hsa-miR-30a-3p
- hsa-miR-92b-3p
- hsa-miR-224-3p
- hsa-miR-367-3p
- hsa-miR-30e-3p
- hsa-miR-30d-3p
- hsa-miR-582-3p
- hsa-miR-32-3p
- hsa-miR-25-3p
- hsa-miR-205-3p
